Relations of Homo sapiens TFCP2L1 in MSigDB transcription factor motif sets, through Pathway Commons

TFCP2L1 has its expression controlled by TFCP2; ZEB1.